# mmu-miR-7659-3p

Organism: Mus musculus
Source: DIANA-TarBase v9

Targets supported by HITS-CLIP (14):
- Nrip1 (nuclear receptor interacting protein 1)
- Dtymk (deoxythymidylate kinase)
- Rgl2 (ral guanine nucleotide dissociation stimulator-like 2)
- Dgkd (diacylglycerol kinase, delta)
- Ccny (cyclin Y)
- Ing1 (inhibitor of growth family, member 1)
- Stip1 (stress-induced phosphoprotein 1)
- Ppp2r1a (protein phosphatase 2, regulatory subunit A, alpha)
- Gigyf1 (GRB10 interacting GYF protein 1)
- Idh1 (isocitrate dehydrogenase 1 (NADP+), soluble)
- Krt6a (keratin 6A)
- Pml (promyelocytic leukemia)
- Nr6a1 (nuclear receptor subfamily 6, group A, member 1)
- Kmt2d (lysine (K)-specific methyltransferase 2D)
